Compound: XL-820
Species: Homo sapiens
Database: DGIdb

Targets (6):
- KDR (kinase insert domain receptor): inhibitor; ChEMBL, TTD
- PDGFRB (platelet derived growth factor receptor beta): inhibitor; ChEMBL, TTD
- KIT (KIT proto-oncogene, receptor tyrosine kinase): inhibitor; ChEMBL, TTD
- PDGFRA (platelet derived growth factor receptor alpha): inhibitor; ChEMBL, TTD
- FLT1 (fms related receptor tyrosine kinase 1): inhibitor; ChEMBL
- FLT4 (fms related receptor tyrosine kinase 4): inhibitor; ChEMBL
